# kinetochore

Organism: Candida albicans SC5314
Source: Gene Ontology annotations
Aspect: cellular component
Evidence codes: IBA biological aspect of ancestor; IDA direct assay; IEA electronic annotation; ISS sequence or structural similarity

A multisubunit complex that is located at the centromeric region of DNA and provides an attachment point for the spindle microtubules.

Genes annotated directly (11):
- CAALFM_CR06920WA (uncharacterized protein): located in, IEA | is active in, IBA
- CDC5 (polo kinase): located in, IEA | is active in, IBA
- CSE4 (centromeric DNA-binding histone H3-like protein): located in, IDA PMID:12271118 | is active in, IBA
- DAD2 (Dad2p): located in, IDA PMID:21571923
- IML3: located in, IDA PMID:39126650
- IPL1 (aurora kinase): located in, IDA PMID:31095812 | is active in, IBA
- KRP1: located in, IDA PMID:34764269
- MAD2 (spindle checkpoint protein): located in, IDA PMID:21571923 | is active in, IBA
- MIF2 (Mif2p): located in, IEA; ISS PMID:15272074
- MTW1 (MIND complex subunit): located in, IDA PMID:21276093; IDA PMID:18474626; IEA
- NUF2 (kinetochore-associated Ndc80 complex subunit): located in, IDA PMID:18474626

Genes annotated directly: located in, IEA (6):
- CDC14 (phosphoprotein phosphatase)
- CAALFM_C108150CA (uncharacterized protein)
- YCS4 (condensin subunit)
- CHL4 (Chl4p)
- KAR3 (Kar3p)
- SMC2 (condensin subunit)

Genes annotated directly: is active in, IBA (9):
BUB1, BUB3, CAALFM_C112660WA, CAALFM_C207510WA, CAALFM_C604120CA, CAALFM_CR01070WA, HHT1, HHT21, MPS1

Further genes annotated to more specific terms (17):
- CAALFM_CR02680WA (kinetochore-associated Ndc80 complex subunit)
- NNF1
- DAD3 (Dad3p)
- CAALFM_CR05840WA (uncharacterized protein)
- STU2
- DAD1 (Dad1p)
- CAALFM_C304690CA (uncharacterized protein)
- SPC34 (Spc34p)
- SPC19 (Spc19p)
- ASK1 (Ask1p)
- CAALFM_C201730WA (kinetochore-associated Ndc80 complex subunit)
- NSL1
- DAM1 (Dam1p)
- HSK3 (Hsk3p)
- DUO1 (Duo1p)
- CSM1
- DAD4 (Dad4p)

Identifier: GO:0000776
Synonyms: condensed chromosome kinetochore; condensed nuclear chromosome kinetochore
Parent terms: is a intracellular membraneless organelle; is a supramolecular complex; part of condensed chromosome, centromeric region
Child terms with annotated genes: inner kinetochore (4); outer kinetochore (19); monopolin complex (1)
